congenital intrinsic factor deficiency
Rattus norvegicus, Alliance of Genome Resources disease annotations

A vitamin B12 deficiency that is characterized by megaloblastic anemia due to the absence of gastric intrinsic factor which results in abnormal vitamin B12 absorption.

Identifier: DOID:0050734
Synonyms: congenital pernicious anemia, due to defect of intrinsic factor; hereditary intrinsic factor deficiency; IFD; intrinsic factor deficiency
Parent terms: is a vitamin B12 deficiency; is a physical disorder; is a pernicious anemia
Evidence codes: IEA electronic annotation

Associated genes (1):
- Cblif (cobalamin binding intrinsic factor): implicated via orthology, IEA based on CBLIF (Hsa)
